splenomegaly
Homo sapiens, Harmonizome dataset HPO Gene-Disease Associations

Abnormal increased size of the spleen. (Human Phenotype Ontology, HP_0001744)

Link: http://compbio.charite.de/hpoweb/showterm?id=HP:0001744
Set type: phenotype
Association: gene-phenotype associations by mapping disease genes to disease phenotypes
Measurement: association by data aggregation

Genes (239):
ABCA1, ABCB11, ABCB4, ABCG5, ABCG8, ADA, ADA2, AGA, AGPAT2, AKR1D1, AKT1, ALDOA, ALG1, ALMS1, ANK1, AP3B1, APOA1, APOC2, APOE, ARSB, ARVCF, ASAH1, ATM, ATP8B1, ATRX,
BCL11A, BCL2, BCL6, BPGM, BRAF, BSCL2, BTD, C4A, CA2, CALR, CARD11, CASP10, CASP8, CASR, CAVIN1, CC2D2A, CCBE1, CCND1, CD19, CD27, CD40LG, CD81, CDAN1, CDIN1, CHD7,
CLCN7, CLDN1, COG4, COMT, COX4I2, CPOX, CR2, CTC1, CTNS, CTSK, CYBA, CYBB, CYP7B1, DCLRE1C, DGUOK, DHCR24, DKC1, DNASE1L3, DOLK, DPM1, ERCC6, ERCC8, F5, FAH, FAS,
FASLG, FAT4, FERMT3, FGA, FMO3, FUCA1, G6PC3, GAA, GALE, GATA1, GATA2, GBA1, GFI1B, GLB1, GNE, GNPTAB, GNS, GP1BA, GP1BB, GPC3, GPC4, GPD1, GPI, GUSB, HBA1,
HBA2, HBB, HBG1, HBG2, HFE, HGSNAT, HIRA, HK1, HLA-B, HLA-DRB1, HPGD, HSD3B7, ICOS, IDS, IDUA, IFIH1, IFT172, IGHV4-34, IL10, IL12RB2, IL1RN, IL23R, IL2RG, IL6, IL7R,
INPP5E, INPPL1, ITCH, ITK, JAK2, KLF1, LBR, LCAT, LIG4, LIPA, LMNA, LPIN2, LPL, LRBA, LYST, LYZ, MAN2B1, MCM4, MEFV, MIF, MKS1, MMUT, MPL, MS4A1, MVK,
MYD88, NAGLU, NBEAL2, NCF1, NCF2, NCF4, NEU1, NFKB2, NHP2, NLRP3, NOD2, NOP10, NOTCH1, NOTCH2, NPC1, NPC2, OCLN, OTC, PDGFRA, PEPD, PEX7, PHKG2, PHYH, PIEZO1, PIGM,
PIK3CA, PIK3CD, PKHD1, PKLR, PNP, PRF1, PRKCD, PSAP, PSMB8, PTEN, PTPRC, RAB27A, RAG1, RAG2, RMRP, RNASEH2A, RPGRIP1L, RTEL1, SCARB2, SEC23B, SGSH, SH2B3, SH2D1A, SLC17A5, SLC29A3,
SLC39A4, SLC4A1, SLC7A7, SLCO2A1, SMPD1, SNX10, SOX10, STAT4, STEAP3, STX11, SUMF1, TBX1, TBXAS1, TCIRG1, TERC, TERT, TET2, TGFB1, THPO, TINF2, TLR4, TMEM67, TNFRSF13B, TNFRSF13C, TNFRSF1A,
TNFSF11, TNFSF12, TP53, TPI1, TREX1, UFD1, UMPS, UROS, USB1, VPS13A, VPS45, WRAP53, XIAP, ZAP70
